Organism: Homo sapiens
Source: Probes & Drugs

Targets (6):
- ALDH1A1 (aldehyde dehydrogenase 1 family member A1): biochemical pActivity 5.55
- CYP3A4 (cytochrome P450 family 3 subfamily A member 4): biochemical pActivity 4.8
- DNAB: biochemical pActivity 4.86
- HIF1A (hypoxia inducible factor 1 subunit alpha): biochemical pActivity 5.6
- RAD51 (RAD51 recombinase): biochemical pActivity 4.99
- RORC (RAR related orphan receptor C): biochemical pActivity 4.45

Compound: DILOXANIDE FUROATE
